Organism: Homo sapiens
Source: Harmonizome dataset HuBMAP ASCT+B Annotations
Set type: cell type
Association: gene-cell type associations from curated genetic association studies
Measurement: association by various assays and literature curation

Genes (11):
BATF CARD16 CD4 CTLA4 FOXP3 GBP2 IL32 PIM2 PMAIP1 S100A4 TIGIT

Set: Thoracic thymus_CT1_regulatory T cell
Link: http://purl.obolibrary.org/obo/CL_0002677
